# Mouse Motor Cortex-cluster-Sst+ Crhr2+ GABAergic Neuron 1

Organism: Mus musculus
Source: Enrichr library Azimuth 2023
Set type: marker genes of a cell type
Resource: https://azimuth.hubmapconsortium.org/

Genes (9):
- Nxph1 (neurexophilin 1)
- Grin3a (glutamate receptor ionotropic, NMDA3A)
- Crtac1 (cartilage acidic protein 1)
- Crhr2 (corticotropin releasing hormone receptor 2)
- Alk (anaplastic lymphoma kinase)
- Gm12128 (predicted gene 12128)
- Galntl6 (UDP-N-acetyl-alpha-D-galactosamine:polypeptide N-acetylgalactosaminyltransferase-like 6)
- Rspo2 (R-spondin 2)
- Tmem132d (transmembrane protein 132D)
